ulcer of lower limbs
Xenopus tropicalis, Alliance of Genome Resources disease annotations

A chronic ulcer of skin where the ulcer is not a decubitus ulcer.

Identifier: DOID:8529
Synonyms: Ulcer of ankle; Ulcer of calf; Ulcer of heel and midfoot; Ulcer of thigh
Parent terms: is a chronic ulcer of skin
Evidence codes: IEA electronic annotation

Associated genes (1):
- fgfr2 (fibroblast growth factor receptor 2): implicated via orthology, IEA based on FGFR2 (Hsa)
